CSRNP3 (cysteine and serine rich nuclear protein 3)
Homo sapiens, ChEA3 tissue library, hematopoietic

Content: genes co-expressed with the factor in samples of this tissue

Co-expressed genes (300):
STMN2, PHYHIPL, HAND2, MAB21L1, SYNPO2, RGS5, NRCAM, NMNAT2, ELAVL4, VIP, MARCHF11, PHOX2A, CNTFR, FAM167A, TRIM67, MAP2, SHC3, SLC18A3, MYCN, PHF21B, FAM163B, CH17-140K24.5, NEFL, TFAP2B, HMX1,
DDC, TLX2, TAGLN3, TBX3, PRPH, TH, SNAP91, MAB21L2, CLVS2, CHRM2, INA, ADAMTS19, SCG2, PCDHA8, PCDHB6, HRH3, PLPPR5, CHGA, NSG2, ADAMTS9, GNAO1, CPLX2, NEFM, C14orf132, HOXC5,
L1CAM, CDK5R2, LGR5, SYN2, SCRT1, GPR50, GAP43, ST8SIA2, ODAM, KIF5C, KIF21A, GRIA2, MTUS1, INSM2, TPBGL, CELF3, PCDHB4, SCRT2, KCNC1, PHOX2B, VGF, TBX2, MEX3A, CHST8, CEND1,
TUB, FABP6, NKAIN1, SRRM3, DQX1, RIMBP2, PRSS12, ANK2, CNTN2, UNC5B, PCDHA12, PTN, IGSF9B, SLITRK6, RP11-415I12.2, HOXC8, SFRP1, RP11-656G20.1, AC009336.19, RIMS4, ATP1A3, ASCL1, MARK1, GULP1, DCX,
FAIM2, HOXD9, SLC6A15, DPYSL4, XKR7, HOXD4, SNAP25, INSRR, NACAD, PCDHAC2, SCGN, KIAA0408, EML5, CACNG7, PCDHA11, MAP1B, ACTL6B, HOXC4, OR5AO1P, DOK4, RBFOX2, AC009014.3, TCEAL7, KLHL13, GRIN1,
PLPPR4, RNF112, GREM1, SMAD9, JPH4, POPDC3, UCHL1, CCND1, PDZD4, LRRTM1, GNG4, MLLT11, RTL5, FEV, SYT4, CHRNB2, TBX20, SEZ6L2, TWIST1, GAL3ST3, DGKI, ELAVL3, ESRRG, CNTN1, IGFBPL1,
PFN2, COL22A1, UNC5C, ISL1, RASL11B, HOXD3, PCDHA2, RP3-403A15.5, RBM20, WI2-2221J1.1, CBLN1, KIF26B, TUBB2B, MCC, HOXD8, TMEM151B, ATCAY, ADAM23, KCNJ8, VAX2, PRELID1P2, CRMP1, NES, OLFM2, SOX11,
DKK1, GATA3, DPYSL5, DPT, SEMA6D, PDIA2, CRABP2, FAM163A, RAI2, CAMSAP2, PTPRN, SCG3, SCG5, RET, TMEM108, FERMT2, TCAF1, HR, LRRC4B, SCN3B, B4GALNT1, TMEM178B, FAM222A, UNC13A, EDNRA,
NCAM1, ABCD2, TMEM198, CPE, ENAH, RBP1, SPATS1, PRSS3, CEP44, NSG1, AC023274.6, SYT1, ZNF536, IL13RA2, NETO2, KCNQ2, KCTD16, NPY2R, CACNG4, RP11-703I16.2, SEPTIN3, TRIL, MXRA7, PROX1, ISLR2,
SLC7A2, MAP6, PCDHB10, IGFBP5, PIANP, PLEKHA6, UNC5A, PCDHA14, DCHS1, TRIO, GPRIN1, KIAA1549, CHRNA3, GREB1, TEAD1, RP5-944M2.4, RGS4, PCDHGC4, HCN2, PCDHB7, XPR1, GJC1, GALNT13, PGAP1, ATP2B3,
SYT11, ALCAM, FARP1, PCDHGC3, RP11-359E7.3, ANTXR1, MACROH2A2, BCHE, KIF3C, MYO1B, TUBB3, MTCL3, P2RX3, FDCSP, BMPR1A, HS3ST5, SCARF2, TTBK1, RPS27P18, ARHGEF25, PTPRR, TENM4, TMEM132A, KRTAP5-2, CADM1,
MSANTD3-TMEFF1, NCS1, NCKAP1, AC138647.1, TAFA5, PNMA2, ADCYAP1R1, SLC7A14, FMN1, ADAM22, DDR2, WNK2, TBX22, ITGA1, GDAP1L1, VANGL2, KIF26A, STOX2, DAB2IP, C1QL4, DUXAP9, SGCB, POPDC1, ENO1P2, ROR2
